Organism: Homo sapiens
Source: Harmonizome dataset GO Molecular Function Annotations 2025
Set type: molecular function
Association: gene-molecular function associations from curated gene annotations
Measurement: association by literature curation

Genes (22):
CDC25C, DAZAP2, ENAH, ENTREP3, KIF20B, LITAF, NDFIP2, NFE2, PMEPA1, PPARG, PRRG4, RAPGEF2, SCNN1A, SCNN1B, SCNN1G, SHISA5, TNK2, TP63, TRAF4, WBP1, WBP11, WBP2NL

Gene set: WW domain binding
Interacting selectively and non-covalently with a WW domain of a protein, a small module composed of 40 amino acids and plays a role in mediating protein-protein interactions via proline-rich regions. (Gene Ontology, GO_0050699)
Link: http://amigo.geneontology.org/amigo/term/GO:0050699
